Structure: ABarpapaap
Species: Caenorhabditis elegans
Database: Alliance of Genome Resources curated wild-type expression
Description: embryonic cell
Identifier: WBbt:0006674
Parent terms: is a embryonic cell

Genes expressed here (2):
- egl-18 (Putative transcription factor egl-18): (Nematoda Life Stage, in situ reporter) PMID:11532911
- elt-6 (Transcription factor elt-6): (Nematoda Life Stage, in situ reporter) PMID:11532911
